Organism: Mus musculus
Source: miEAA, GO Annotations indirect mature

microRNAs (1):
mmu-miR-26a-5p

microRNA set: regulation of actin filament length (GO:0030832)
